Relations of Homo sapiens NCALD in curated interaction databases, through Pathway Commons

NCALD interacts with ACTB (BioGRID/HPRD) [PMID 11964161, 16189514]; ANKRD33B (BioGRID) [PMID 33961781]; ANOS1 (IntAct/BioGRID) [PMID 32296183]; APOL3 (IntAct/BioGRID) [PMID 32296183]; ARMC1 (BioGRID) [PMID 26186194]; BMI1 (IntAct) [PMID 34316702]; C19orf44 (IntAct/BioGRID) [PMID 32296183]; C1QTNF2 (IntAct/BioGRID) [PMID 25416956, 32296183]; CLTC (HPRD) [PMID 11964161]; CREM (IntAct/BioGRID) [PMID 32296183]; DGUOK (IntAct/BioGRID) [PMID 26186194, 28514442, 33961781]; DNAAF2 (IntAct/BioGRID) [PMID 26186194, 28514442, 33961781]; DTX2 (IntAct/BioGRID/HPRD) [PMID 16189514, 21516116, 25416956]; FAM174A (BioGRID) [PMID 33961781]; FGF6 (IntAct/BioGRID) [PMID 32296183]; FZD7 (IntAct/BioGRID) [PMID 32296183]; GOLGA7 (IntAct/BioGRID) [PMID 32296183]; GPM6A (BioGRID) [PMID 33961781]; GPX7 (IntAct/BioGRID) [PMID 32296183]; HAX1 (IntAct/BioGRID) [PMID 26186194, 28514442, 33961781]; HNF4A (BIND) [PMID 14988562]; HPCA (BioGRID) [PMID 33961781]; HPCAL1 (BioGRID) [PMID 33961781]; HSPBAP1 (IntAct/BioGRID) [PMID 28514442, 33961781]; IGFBP6 (IntAct/BioGRID) [PMID 32296183].
NCALD interacts with KRT6A (IntAct/BioGRID) [PMID 32296183]; LCE2D (IntAct/BioGRID) [PMID 32296183]; LIF (IntAct/BioGRID) [PMID 32296183]; LITAF (IntAct/BioGRID) [PMID 32296183]; LY6G6D (IntAct/BioGRID) [PMID 32296183]; MAP3K11 (BioGRID) [PMID 36736316]; MAP3K21 (BioGRID) [PMID 33961781]; MEOX2 (IntAct/BioGRID) [PMID 25416956]; METTL21A (BioGRID) [PMID 23349634]; MIEF2 (IntAct/BioGRID) [PMID 32296183]; MLLT10 (IntAct/BioGRID) [PMID 32296183]; MYDGF (IntAct/BioGRID) [PMID 32296183]; NBL1 (IntAct/BioGRID) [PMID 32296183]; NDUFB5 (IntAct/BioGRID) [PMID 28514442, 33961781]; NUFIP1 (IntAct/BioGRID) [PMID 26186194, 28514442, 33961781]; PARP1 (BioGRID) [PMID 35271311]; PARP2 (IntAct) [PMID 21812934]; PLAAT2 (IntAct/BioGRID) [PMID 32296183]; PNP (HPRD) [PMID 11964161]; SBSN (IntAct/BioGRID) [PMID 32296183]; SH3GL2 (BioGRID) [PMID 33961781]; SPRED1 (IntAct/BioGRID) [PMID 32296183, 32814053]; SRGN (IntAct/BioGRID) [PMID 32296183]; SSX1 (BioGRID) [PMID 33961781]; TEX101 (BioGRID) [PMID 30097533].
NCALD interacts with TMEM14B (BioGRID) [PMID 21516116]; TPP2 (BioGRID) [PMID 33961781]; TPSG1 (IntAct/BioGRID) [PMID 32296183]; TUBA4A (HPRD) [PMID 11964161]; TUBB (HPRD) [PMID 11964161]; TUBB4B (BioGRID) [PMID 35271311]; VSNL1 (BioGRID) [PMID 33961781]; VTCN1 (IntAct/BioGRID) [PMID 28514442, 33961781].